Organism: Canis lupus familiaris
Source: Gene Ontology annotations
Aspect: biological process
Evidence codes: IEA electronic annotation

Genes annotated directly (3):
- ZNHIT6 (zinc finger HIT-type containing 6): involved in, IEA
- FBL (fibrillarin): involved in, IEA
- NOP58 (NOP58 ribonucleoprotein): involved in, IEA

GO term: snoRNA localization
Any process in which small nucleolar RNA is transported to, or maintained in, a specific location.
Identifier: GO:0048254
Synonyms: establishment and maintenance of snoRNA localization; small nucleolar RNA localization; snoRNA localisation
Parent terms: is a RNA localization
